# pronephric glomerulus

Organism: Danio rerio
Source: FishEnrichr library Phenotype GeneRIF
Set type: genes linked to the term through PubMed papers that mention both

Genes (14):
notch1a, mecom, nphs1, tmem234, osr1, kirrel2, ponzr1, myo1ea, wt1a, cdc42, vhl, pals1a, fat1a, rac1a
